# GABRQ

Organism: Homo sapiens
Source: Harmonizome dataset Pathway Commons Protein-Protein Interactions
Set type: interacting protein
Association: protein-protein associations from low-throughput or high-throughput protein-protein interaction data
Measurement: association by data aggregation

gamma-aminobutyric acid (GABA) A receptor, theta. The gamma-aminobutyric acid (GABA) A receptor is a multisubunit chloride channel that mediates the fastest inhibitory synaptic transmission in the central nervous system. This gene encodes the theta subunit of the GABA A receptor. The gene is mapped to chromosome Xq28 in a cluster of genes including those that encode the alpha 3 and epsilon subunits of the GABA A receptor. This gene location is also the candidate region of two different neurologic diseases: early-onset parkinsonism (Waisman syndrome) and X-linked mental retardation (MRX3). [provided by RefSeq, Nov 2009] (NCBI Entrez Gene Database, 55879)

Genes (6):
- GABRA2 (gamma-aminobutyric acid type A receptor subunit alpha2)
- GABRB1 (gamma-aminobutyric acid type A receptor subunit beta1)
- GABRG2 (gamma-aminobutyric acid type A receptor subunit gamma2)
- GABRA1 (gamma-aminobutyric acid type A receptor subunit alpha1)
- GABRB2 (gamma-aminobutyric acid type A receptor subunit beta2)
- GABRG1 (gamma-aminobutyric acid type A receptor subunit gamma1)

Link: http://www.ncbi.nlm.nih.gov/gene/55879
